Compound: DOET
Species: Homo sapiens
Database: Probes & Drugs

Targets (22):
- ADRA2B (adrenoceptor alpha 2B): biochemical pActivity 6.24
- HTR4 (5-hydroxytryptamine receptor 4): biochemical pActivity 7.18
- HTR1B (5-hydroxytryptamine receptor 1B): biochemical pActivity 5.34
- HTR1A (5-hydroxytryptamine receptor 1A): biochemical pActivity 7.84
- HTR2C (5-hydroxytryptamine receptor 2C): biochemical pActivity 7.0
- HTR3A (5-hydroxytryptamine receptor 3A): biochemical pActivity 7.18
- HTR1D (5-hydroxytryptamine receptor 1D): biochemical pActivity 5.34
- ADRA2A (adrenoceptor alpha 2A): biochemical pActivity 5.89
- HTR5A (5-hydroxytryptamine receptor 5A): biochemical pActivity 7.18
- HTR2B (5-hydroxytryptamine receptor 2B): biochemical pActivity 7.0
- TMEM97 (transmembrane protein 97): biochemical pActivity 5.02
- HTR1F (5-hydroxytryptamine receptor 1F): biochemical pActivity 5.34
- HTR2A (5-hydroxytryptamine receptor 2A): inhibitor; biochemical pActivity 7.56
- ADRA2C (adrenoceptor alpha 2C): biochemical pActivity 5.84
- HTR1E (5-hydroxytryptamine receptor 1E): biochemical pActivity 5.45
- ADRB1 (adrenoceptor beta 1): biochemical pActivity 5.24
- HTR6 (5-hydroxytryptamine receptor 6): biochemical pActivity 7.18
- ADRB2 (adrenoceptor beta 2): biochemical pActivity 5.66
- SIGMAR1 (sigma receptor chaperone 1): biochemical pActivity 5.01
- HTR7 (5-hydroxytryptamine receptor 7): biochemical pActivity 5.91
- HTR5BP (5-hydroxytryptamine receptor 5B, pseudogene): biochemical pActivity 7.18
- HTR3B (5-hydroxytryptamine receptor 3B): biochemical pActivity 7.18
